COPS3 (Homo sapiens): relations recorded in MSigDB transcription factor motif sets

COPS3 has its expression controlled by ELK1; GABPA; GABPB2; HOXA9; MAZ; MEF2A; MEIS1.